Organism: Candida parapsilosis CDC317
Source: Gene Ontology annotations
Aspect: biological process
Evidence codes: IEA electronic annotation

Genes annotated directly (3):
- CPAR2_201250 (uncharacterized protein): acts upstream of or within, IEA
- CPAR2_702830 (U6 snRNA complex subunit): acts upstream of or within, IEA
- RAT1 (ssRNA exonuclease): acts upstream of or within, IEA

Further genes annotated to more specific terms (10):
PAP1, RRP6, DCP2, CPAR2_400650, CPAR2_802540, CPAR2_108740, CPAR2_700760, CPAR2_805580, CPAR2_502910, CPAR2_406030

GO term: nuclear-transcribed mRNA catabolic process
The chemical reactions and pathways resulting in the breakdown of nuclear-transcribed mRNAs in eukaryotic cells.
Identifier: GO:0000956
Synonyms: nuclear mRNA breakdown; nuclear mRNA catabolism; nuclear mRNA degradation
Parent terms: is a mRNA catabolic process
Child terms with annotated genes: nuclear-transcribed mRNA catabolic process, nonsense-mediated decay (2); nuclear-transcribed mRNA catabolic process, deadenylation-dependent decay (2); nuclear-transcribed mRNA poly(A) tail shortening (2); nuclear-transcribed mRNA catabolic process, non-stop decay (1); nuclear mRNA surveillance (5)
